Organism: Mus musculus
Source: miEAA, miRPathDB GO Biological process mature

microRNAs (12):
mmu-miR-23a-3p, mmu-miR-135b-5p, mmu-miR-449c-5p, mmu-miR-582-5p, mmu-miR-449a-5p, mmu-miR-135a-5p, mmu-miR-23b-3p, mmu-miR-34a-5p, mmu-miR-449b, mmu-miR-511-5p, mmu-miR-532-5p, mmu-miR-34c-5p

microRNA set: regulation of response to interferon-gamma
